Gene list: PFKFB4
Species: Homo sapiens
Database: Harmonizome dataset Pathway Commons Protein-Protein Interactions
Description: 6-phosphofructo-2-kinase/fructose-2,6-biphosphatase 4.  (NCBI Entrez Gene Database, 5210)
Link: http://www.ncbi.nlm.nih.gov/gene/5210
Set type: interacting protein
Association: protein-protein associations from low-throughput or high-throughput protein-protein interaction data
Measurement: association by data aggregation

Genes (7):
- HNF4A (hepatocyte nuclear factor 4 alpha)
- GSK3B (glycogen synthase kinase 3 beta)
- MYC (MYC proto-oncogene, bHLH transcription factor)
- CSNK2B (casein kinase 2 beta)
- GADD45A (growth arrest and DNA damage inducible alpha)
- NRF1 (nuclear respiratory factor 1)
- MAX (MYC associated transcriptional regulator X)
